microRNA set: Nkx2-1
Species: Mus musculus
Database: miEAA, TransmiR Transcription factors precursor

microRNAs (57):
- mmu-mir-26a-2
- mmu-mir-6926
- mmu-mir-200c
- mmu-mir-1951
- mmu-mir-6352
- mmu-mir-6917
- mmu-mir-7038
- mmu-mir-8109
- mmu-mir-7036a
- mmu-mir-3091
- mmu-mir-8094
- mmu-mir-546
- mmu-mir-7219
- mmu-mir-678
- mmu-mir-6933
- mmu-mir-6236
- mmu-mir-5113
- mmu-mir-6418
- mmu-mir-7225
- mmu-mir-301a
- mmu-mir-7048
- mmu-mir-6407
- mmu-mir-92b
- mmu-mir-6954
- mmu-mir-7008
- mmu-mir-1936
- mmu-mir-8095
- mmu-mir-7682
- mmu-mir-1195
- mmu-mir-107
- mmu-mir-6940
- mmu-mir-103-1
- mmu-mir-3971
- mmu-mir-191
- mmu-mir-207
- mmu-mir-12201
- mmu-mir-6958
- mmu-mir-101c
- mmu-mir-7652
- mmu-mir-709
- mmu-mir-6910
- mmu-mir-1251
- mmu-mir-7044
- mmu-mir-6930
- mmu-mir-7657
- mmu-mir-7212
- mmu-mir-5133
- mmu-mir-1291
- mmu-mir-877
- mmu-mir-425
- mmu-mir-7072
- mmu-mir-7065
- mmu-mir-221
- mmu-mir-6715
- mmu-mir-6911
- mmu-mir-190a
- mmu-mir-6919
